dendriole
Sus scrofa, Gene Ontology annotations

Small dendrites that makes up a brush structure found as the terminal specialization of a dendrite of a unipolar brush cell (UBC).

Identifier: GO:0044293
Parent terms: is a dendrite terminus
Aspect: cellular component
Evidence codes: IEA electronic annotation

Genes annotated directly (1):
- CALB2 (calbindin 2): located in, IEA
